# G-rich strand telomeric DNA binding

Organism: Homo sapiens
Source: Gene Ontology annotations
Aspect: molecular function
Evidence codes: IBA biological aspect of ancestor; IDA direct assay; IEA electronic annotation; IMP mutant phenotype; ISS sequence or structural similarity

Binding to G-rich, single-stranded, telomere-associated DNA.

Genes annotated directly (10):
- NABP2 (nucleic acid binding protein 2): enables, IDA PMID:25589350
- TERF2IP (TERF2 interacting protein): enables, IDA PMID:17694070
- TERF2 (telomeric repeat binding factor 2): enables, IDA PMID:17694070; IBA; IEA
- POT1 (protection of telomeres 1): enables, IDA PMID:17237768; IDA PMID:21852327; IDA PMID:22763445; IBA
- RPA1 (replication protein A1): enables, IDA PMID:16973897; IDA PMID:24747047; IMP PMID:26041456
- TERF1 (telomeric repeat binding factor 1): enables, IDA PMID:17694070; IEA
- HNRNPA1 (heterogeneous nuclear ribonucleoprotein A1): enables, IDA PMID:23935072
- RPA2 (replication protein A2): enables, IDA PMID:24747047
- HNRNPA2B1 (heterogeneous nuclear ribonucleoprotein A2/B1): enables, ISS (part of positive regulation of telomere maintenance via telomere lengthening)
- CTC1 (CST telomere replication complex component 1): enables, IDA (part of regulation of telomere maintenance via telomere lengthening) PMID:22763445

Complexes and other annotated entities (1):
- CST complex: enables, IDA (part of regulation of telomere maintenance via telomere lengthening) PMID:22763445

Identifier: GO:0098505
Parent terms: is a single-stranded telomeric DNA binding
